Gene set: Temporal Cortical Atrophy
Species: Homo sapiens
Database: Harmonizome dataset DisGeNET Gene-Disease Associations
Description: Atrophy of the temporal cortex. (Human Phenotype Ontology, HP_0007112)
Link: https://www.disgenet.org/browser/0/1/0/C4024936
Set type: disease
Association: gene-disease associations curated from genetic association studies
Measurement: genetic association by data aggregation from genome-wide association and other genetic association studies

Genes (13):
- VCP (valosin containing protein)
- C9orf72 (C9orf72-SMCR8 complex subunit)
- PCDH19 (protocadherin 19)
- CYB5R3 (cytochrome b5 reductase 3)
- CYB5A (cytochrome b5 type A)
- PSEN1 (presenilin 1)
- GRN (granulin precursor)
- PDE6D (phosphodiesterase 6D)
- TMEM106B (transmembrane protein 106B)
- CHMP2B (charged multivesicular body protein 2B)
- MAPT (microtubule associated protein tau)
- COG1 (component of oligomeric golgi complex 1)
- TREM2 (triggering receptor expressed on myeloid cells 2)
